Organism: Homo sapiens
Source: Enrichr library DSigDB
Set type: genes related to a drug: targets, kinase assay hits, perturbation signatures and literature links
Resource: http://tanlab.ucdenver.edu/DSigDB/DSigDBv1.0/

Genes (12):
- ALDH1A1 (aldehyde dehydrogenase 1 family member A1)
- APOBEC3G (apolipoprotein B mRNA editing enzyme catalytic subunit 3G)
- CALY (calcyon neuron specific vesicular protein)
- CBFB (core-binding factor subunit beta)
- CYP1A2 (cytochrome P450 family 1 subfamily A member 2)
- CYP3A4 (cytochrome P450 family 3 subfamily A member 4)
- EHMT2 (euchromatic histone lysine methyltransferase 2)
- KDM4E (lysine demethylase 4E)
- MAPT (microtubule associated protein tau)
- RUNX1 (RUNX family transcription factor 1)
- TDP1 (tyrosyl-DNA phosphodiesterase 1)
- VDR (vitamin D receptor)

Gene list: Indolophenanthridine TTD 00008599
